# REACTOME_LOSS_OF_FUNCTION_OF_KMT2D_IN_KABUKI_SYNDROME

Organism: Homo sapiens
Source: MSigDB 2026.2.Hs, Reactome pathways

Loss of Function of KMT2D in Kabuki Syndrome

Members (5):
ASH2L, DPY30, KMT2D, RBBP5, WDR5

Exact source: R-HSA-9944971
